Organism: Rattus norvegicus
Source: Gene Ontology annotations
Aspect: biological process
Evidence codes: IDA direct assay; IEA electronic annotation; ISO sequence orthology; NAS non-traceable author statement; TAS traceable author statement

Genes annotated directly (13):
- Slc6a13 (solute carrier family 6 member 13): involved in, IDA PMID:1400419; IEA
- Sv2a (synaptic vesicle glycoprotein 2a): involved in, TAS PMID:1519064; IEA
- Stx1a (syntaxin 1A): involved in, TAS PMID:11846792
- Slc32a1 (solute carrier family 32 member 1): involved in, TAS PMID:12031963
- Slc1a2 (solute carrier family 1 member 2): involved in, TAS PMID:11896154
- Slc6a11 (solute carrier family 6 member 11): involved in, IDA PMID:1400419; IEA
- Slc6a2 (solute carrier family 6 member 2): acts upstream of or within, ISO | involved in, IEA; ISO
- Synj1 (synaptojanin 1): acts upstream of or within, ISO
- Slc6a12 (solute carrier family 6 member 12): involved in, TAS PMID:15073174; IEA
- Cltb (clathrin, light chain B): involved in, NAS PMID:3563513
- Trak2 (trafficking kinesin protein 2): involved in, NAS PMID:12034717
- Slc1a3 (solute carrier family 1 member 3): involved in, TAS PMID:11950769
- Slc18a2 (solute carrier family 18 member A2): involved in, IDA PMID:19008227

Genes annotated directly: involved in, IEA (11):
- Cplx4 (complexin 4)
- Cplx3 (complexin 3)
- Slc6a9 (solute carrier family 6 member 9)
- Cplx1 (complexin 1)
- Slc29a3 (solute carrier family 29 member 3)
- Slc6a6 (solute carrier family 6 member 6)
- Sv2b (synaptic vesicle glycoprotein 2b)
- Slc6a1 (solute carrier family 6 member 1)
- Slc22a4 (solute carrier family 22 member 4)
- Slc6a8 (solute carrier family 6 member 8)
- Cplx2 (complexin 2)

Genes annotated directly: involved in, IEA; ISO (5):
Slc22a1, Slc29a1, Slc29a4, Slc6a3, Slc6a4

Genes annotated directly: involved in, ISO (4):
Slc29a2, Slc28a2, Slc22a3, Slc22a2

Further genes annotated to more specific terms (104):
- Syt11 (synaptotagmin 11)
- Snca (synuclein alpha)
- Ppt1 (palmitoyl-protein thioesterase 1)
- Syt4 (synaptotagmin 4)
- Syt12 (synaptotagmin 12)
- Stxbp3 (syntaxin binding protein 3)
- Dgki (diacylglycerol kinase, iota)
- Nf1 (neurofibromin 1)
- Sptbn2 (spectrin, beta, non-erythrocytic 2)
- Pak1 (p21 (RAC1) activated kinase 1)
- Syn2 (synapsin II)
- Syt1 (synaptotagmin 1)
- Dvl1 (dishevelled segment polarity protein 1)
- Nrxn1 (neurexin 1)
- Cadps (calcium dependent secretion activator)
- Erc1 (ELKS/RAB6-interacting/CAST family member 1)
- Snap23 (synaptosome associated protein 23)
- Crh (corticotropin releasing hormone)
- Rph3al (rabphilin 3A-like (without C2 domains))
- Syt3 (synaptotagmin 3)
- Th (tyrosine hydroxylase)
- Slc18a1 (solute carrier family 18 member A1)
- Unc13b (unc-13 homolog B)
- Snap29 (synaptosome associated protein 29)
- Nr4a1 (nuclear receptor subfamily 4, group A, member 1)
- Apba1 (amyloid beta precursor protein binding family A member 1)
- Stx1b (syntaxin 1B)
- Stxbp2 (syntaxin binding protein 2)
- Slc17a6 (solute carrier family 17 member 6)
- Unc13c (unc-13 homolog C)
- Ddc (dopa decarboxylase)
- Rph3a (rabphilin 3A)
- Ppfia3 (PPFI scaffold protein A3)
- Doc2a (double C2 domain alpha)
- Snap47 (synaptosome associated protein 47)
- Slc17a7 (solute carrier family 17 member 7)
- Park7 (Parkinsonism associated deglycase)
- Nos1ap (nitric oxide synthase 1 adaptor protein)
- Napa (NSF attachment protein alpha)
- Rims4 (regulating synaptic membrane exocytosis 4)
- Pnoc (prepronociceptin)
- Syt8 (synaptotagmin 8)
- Brsk1 (BR serine/threonine kinase 1)
- Slc17a5 (solute carrier family 17 member 5)
- Snap25 (synaptosome associated protein 25)
- Cacna1b (calcium voltage-gated channel subunit alpha1 B)
- Slc18b1 (solute carrier family 18 member B1)
- Doc2b (double C2 domain beta)
- Best1 (bestrophin 1)
- Syt13 (synaptotagmin 13)
- Slc18a3 (solute carrier family 18 member A3)
- Prkaca (protein kinase cAMP-activated catalytic subunit alpha)
- Lin7c (lin-7 cell polarity scaffold C)
- Cadps2 (calcium dependent secretion activator 2)
- Reln (reelin)
- Rims2 (regulating synaptic membrane exocytosis 2)
- Rab3a (RAB3A, member RAS oncogene family)
- Cln8 (CLN8, transmembrane ER and ERGIC protein)
- Syt5 (synaptotagmin 5)
- Vamp7 (vesicle-associated membrane protein 7)
- Slc1a6 (solute carrier family 1 member 6)
- Snap91 (synaptosome associated protein 91)
- Apba2 (amyloid beta precursor protein binding family A member 2)
- Stx11 (syntaxin 11)
- Syn1 (synapsin I)
- Xbp1 (X-box binding protein 1)
- Syt10 (synaptotagmin 10)
- Vamp2 (vesicle-associated membrane protein 2)
- Kcnj8 (potassium inwardly-rectifying channel, subfamily J, member 8)
- Slc1a7 (solute carrier family 1 member 7)
- Nrxn2 (neurexin 2)
- Unc13a (unc-13 homolog A)
- Rims3 (regulating synaptic membrane exocytosis 3)
- Stx2 (syntaxin 2)
- Rab15 (RAB15, member RAS oncogene family)
- Lin7a (lin-7 cell polarity scaffold A)
- Cacna1a (calcium voltage-gated channel subunit alpha1 A)
- Ap3m2 (adaptor related protein complex 3 subunit mu 2)
- Syt7 (synaptotagmin 7)
- Ptprn2 (protein tyrosine phosphatase, receptor type N2)
- Vamp1 (vesicle-associated membrane protein 1)
- Nrxn3 (neurexin 3)
- Trim9 (tripartite motif-containing 9)
- Cacna1f (calcium voltage-gated channel subunit alpha1 F)
- Prrt2 (proline-rich transmembrane protein 2)
- Rims1 (regulating synaptic membrane exocytosis 1)
- Syt9 (synaptotagmin 9)
- Syt2 (synaptotagmin 2)
- Syn3 (synapsin III)
- Slc6a5 (solute carrier family 6 member 5)
- Wnt7a (Wnt family member 7A)
- Stx7 (syntaxin 7)
- Stxbp1 (syntaxin binding protein 1)
- Efr3a (EFR3 homolog A)
- Erc2 (ELKS/RAB6-interacting/CAST family member 2)
- Atp1a2 (ATPase Na+/K+ transporting subunit alpha 2)
- Lin7b (lin-7 cell polarity scaffold B)
- Slc17a8 (solute carrier family 17 member 8)
- Otof (otoferlin)
- Prkn (parkin RBR E3 ubiquitin protein ligase)
- Kcnj10 (potassium inwardly-rectifying channel, subfamily J, member 10)
- Doc2g (double C2-like domains, gamma)
- P2rx7 (purinergic receptor P2X 7)
- Snapin (SNAP-associated protein)

GO term: neurotransmitter transport
The directed movement of a neurotransmitter into, out of or within a cell, or between cells, by means of some agent such as a transporter or pore. Neurotransmitters are any chemical substance that is capable of transmitting (or inhibiting the transmission of) a nerve impulse from a neuron to another cell.
Identifier: GO:0006836
Parent terms: is a transport
Child terms with annotated genes: neurotransmitter uptake (28); neurotransmitter secretion (96); neurotransmitter loading into synaptic vesicle (10)
